Organism: Homo sapiens
Source: Harmonizome dataset DisGeNET Gene-Disease Associations
Set type: disease
Association: gene-disease associations curated from genetic association studies
Measurement: genetic association by data aggregation from genome-wide association and other genetic association studies

Genes (26):
SCNN1A HSD11B2 CLCNKB SLC12A3 ALB SLC4A4 NARS2 INSRR SLC12A2 POMC CYP11B1 CACNA1D SLC34A1 SCNN1G KCNJ5 SLC26A4 SLC26A3 KCNJ10 REN SLC12A1 GAST INSR NR3C1 BSND SCNN1B
CLCN2

Gene set: Metabolic Alkalosis
Link: https://www.disgenet.org/browser/0/1/0/C0220983
